positive regulation of Golgi to plasma membrane protein transport (GO:0042998)
Homo sapiens, miEAA, GO Annotations indirect mature

microRNAs (51):
- hsa-miR-100-5p
- hsa-miR-10a-5p
- hsa-miR-1180-3p
- hsa-miR-1226-3p
- hsa-miR-124-3p
- hsa-miR-132-3p
- hsa-miR-150-5p
- hsa-miR-183-5p
- hsa-miR-186-5p
- hsa-miR-18a-3p
- hsa-miR-18a-5p
- hsa-miR-196b-5p
- hsa-miR-221-3p
- hsa-miR-23b-3p
- hsa-miR-26a-1-3p
- hsa-miR-26a-5p
- hsa-miR-26b-5p
- hsa-miR-296-3p
- hsa-miR-29b-3p
- hsa-miR-30c-2-3p
- hsa-miR-324-3p
- hsa-miR-324-5p
- hsa-miR-329-5p
- hsa-miR-335-5p
- hsa-miR-340-5p
- hsa-miR-375-3p
- hsa-miR-377-5p
- hsa-miR-4328
- hsa-miR-4676-5p
- hsa-miR-548ac
- hsa-miR-548ae-3p
- hsa-miR-548ah-3p
- hsa-miR-548aj-3p
- hsa-miR-548am-3p
- hsa-miR-548aq-3p
- hsa-miR-548bb-3p
- hsa-miR-548d-3p
- hsa-miR-548h-3p
- hsa-miR-548j-3p
- hsa-miR-548x-3p
- hsa-miR-548z
- hsa-miR-551b-5p
- hsa-miR-5582-3p
- hsa-miR-575
- hsa-miR-6086
- hsa-miR-655-5p
- hsa-miR-7-5p
- hsa-miR-744-5p
- hsa-miR-877-3p
- hsa-miR-877-5p
- hsa-miR-96-3p
